Organism: Escherichia coli K-12
Source: Gene Ontology annotations
Aspect: molecular function
Evidence codes: IBA biological aspect of ancestor; IDA direct assay; IEA electronic annotation; IMP mutant phenotype

Genes annotated directly (1):
- lpxK: enables, IDA PMID:9268317; IMP PMID:9575203; IEA; IBA

GO term: lipid-A 4'-kinase activity
Catalysis of the reaction: a lipid A disaccharide + ATP = a lipid IVA + ADP + H+.
Identifier: GO:0009029
Parent terms: is a kinase activity; is a phosphotransferase activity, alcohol group as acceptor
